Gene list: MP_ABNORMAL_INTERLEUKIN_4_LEVEL
Species: Mus musculus
Database: MSigDB 2026.2.Mm, Mammalian Phenotype Ontology
Description: anomaly in the amount of a soluble factor produced by activated T-cells that induces the expression of MHC class II genes and FC receptors on B-cells and causes their proliferation and differentiation; it also acts on T-cells, mast cells and several other hematopoietic lineage cells
Exact source: MP:0014848

Members (33):
Card11, Ccr3, Cd19, Cd28, Clec4a2, Colgalt2, Cxcl16, Fcer1a, Foxp3, Gata1, Gimap5, Gnai2, Hexb, Icos, Il2, Il27ra, Il4ra, Irf1, Map3k14, Mta2, Nfatc2ip, Nlrp3, Pip4k2c, Ppia, Prap1,
Rasal3, Relb, Riox2, Slc6a14, Stat6, Traj18, Tslp, Zfp35
